Organism: Rattus norvegicus
Source: Gene Ontology annotations
Aspect: molecular function
Evidence codes: IDA direct assay; IEA electronic annotation; ISO sequence orthology; ISS sequence or structural similarity

Genes annotated directly (6):
- Pkd2l1: enables, IEA; ISO
- Scn7a (sodium voltage-gated channel alpha subunit 7): enables, IDA PMID:21084682; IEA; ISO
- Tmem63a (transmembrane protein 63a): enables, ISO
- Tmem63b (transmembrane protein 63B): enables, ISO
- Tmem63c (transmembrane protein 63c): enables, ISS; ISO
- Trpa1: enables, IDA PMID:18279313

GO term: osmolarity-sensing monoatomic cation channel activity
Enables the transmembrane transfer of a monoatomic cation by a channel that opens when a change in the osmolarity occurs in the extracellular space of the cell in which the cation channel resides.
Identifier: GO:1990760
Parent terms: is a osmosensor activity; is a monoatomic cation channel activity; is a gated channel activity
